Organism: Homo sapiens
Source: Harmonizome
Gene-disease associations sourced from curated repositories, GWAS catalogues, animal models and the scientific literature

Opticospinal Multiple Sclerosis: AQP4, CD2AP, HLA-DPB1, HLA-DRB1, PLA2G7, RBM45
Asymptomatic Hyperuricemia: CXCL8, IL6, KLRC4-KLRK1, KLRK1, SLC22A12, SLC40A1
Impaired Social Reciprocity: ERCC2, ERCC3, GTF2E2, GTF2H5, MPLKIP, RNF113A
Breast Cancer, Familial Male: BRCA1, BRCA2, CHEK2, ERBB2, HIF1A, PIK3CA
Sympathomimetic Disorder: CHGA, ERBB2, PPARA, TRPV1, UCP1, VEGFA
Transient Hyperphenylalaninemia: GCH1, HADHA, PAH, PCBD1, PTS, SPR
  A condition of not having consistently high levels of phenylalanine in the blood but of experiencing temporary hyperphenylalaninemia following ingestion of large quantities of phenylalanine (for instance, following an oral loading test with phenylalanine). (Human Phenotype Ontology, HP_0008297)
Occlusive Vascular Disease: ACTA2, EMD, ITGB3, MTHFR, MYC, TRPC1
Potassium Depletion: ADK, GH1, IGF1, SLC12A3, SLC26A7, SLC4A4
Recurrent Acute Leukemia: ABCB1, ABCC1, ABCC3, MARCKSL1, TBC1D9, WLS
Abnormal Circulating Renin: CACNA1D, CLCN2, CYP11B1, CYP11B2, KCNJ5
Bladder Outflow Obstruction: KCNE1, KCNQ1, KCNQ3, KCNQ5, SLC24A3
Delayed Menarche: FSHB, GHR, PHIP, PTPN11, SLC25A13, STUB1
  First period after the age of 15 years. (Human Phenotype Ontology, HP_0012569)
Cerebroretinal Microangiopathy: CTC1, HES7, LRP5, NDP, STN1, TINF2
Chondrogenic Neoplasm: ERBB2, FOS, IDH1, IDH2, PTPN11, SMUG1
Tumor Of Rete Testis: ATF7IP, BAP1, DMRT1, ERCC1, ERCC4, KITLG

Collection: DisGeNET Gene-Disease Associations
